Set: Top 500 upregulated genes in mouse spleen with SARS-CoV-2 infection (Day 7) from GEO GSE162113
Species: Mus musculus
Database: Enrichr library COVID-19 Related Gene Sets 2021
Study: GSE162113
Set type: gene sets from coronavirus studies: infection signatures, host interactors and screen hits
Resource: https://maayanlab.cloud/covid19/

Genes (425):
Plxnd1, Hoxb3, Atp6v1g2, Kif1c, Ccdc6, Cntnap1, Cul9, Jak3, Znfx1, Map4k2, Pitpnm3, Cpsf7, Gga3, Mbd6, Ppp1r12b, Tpcn1, Bahcc1, Agap1, Ldhd, Nfic, Rbm47, Fmnl1, Impdh1, Prpf40b, Lzts3,
Arhgap27, Cracr2a, Mospd3, Proser1, Pcdhgc3, Man2a2, Mov10, Carmil2, Snapc4, Gga1, Slc4a2, Acin1, Prrc1, Mast3, Sik3, Zdhhc1, Khnyn, Gtpbp2, Cep170b, Ssh3, Kmt2a, Ap2a1, Usp36, Tnrc6c, Dtx3,
Stk35, Zc3h18, Faah, Ushbp1, Kif21b, Dhtkd1, Dnmt3a, Eif4g3, Extl3, Wipf2, Unkl, Slc27a2, Ell, Mapk8ip3, Rnpepl1, Wdfy3, Celsr1, Dock4, Sned1, Ighmbp2, Pcgf2, Mark4, Rhbdf1, Cc2d1a, Prox1,
Grik5, Zswim8, Slc43a2, Acacb, Nod1, Srrm1, Ppard, Piezo1, Zfhx3, Dgkq, Adgrb1, Cacna1h, Ptprs, Tm6sf1, Psmd3, Hs6st1, Megf8, Sema4a, Map7d1, Rbm22, Carm1, Srrm2, Dennd1c, Aldh5a1, Igf1r,
Clk2, Idua, Mapkbp1, Abcd4, Rims3, Ano8, Phf2, Bcl9l, Zmynd15, Tle2, Nlrc3, Nfix, Kalrn, Cad, Tmem63b, Ldlrap1, Mical3, Slc12a9, Atxn2l, Tmem80, R3hdm2, Tcf7l1, Mllt6, Safb, Atat1,
Cpsf1, Mks1, Inppl1, Cluh, Fam219a, Plekhg2, Plekhm2, Pkd1, Slc6a6, Sympk, Shank3, Srrt, Slc25a22, Atp6v0c, Dlgap4, Kmt2b, Kmt2d, Tet3, Adam33, Neurl4, Crtc1, Med25, Arhgef40, Agrn, Mink1, Rexo1,
Taok2, Rps6kb2, Prdm11, Ccdc97, Hipk2, Zmiz2, Plekhn1, Gigyf1, Mta1, Leng8, Tnrc18, Furin, Meis3, Mapre3, Sf3a2, Ankrd52, Mri1, Ccdc88b, Lrp1, Ceacam16, Notch1, Wiz, Cmip, Rnf44, Pabpn1,
Mier2, Scarb1, Rai1, Fbrsl1, Sesn2, Pou6f1, Akap8l, Anxa11, Lrch4, Pik3r2, Fhod1, Iffo1, Ciz1, Prex1, Gan, Git1, Araf, Wasl, Ttyh3, Syngap1, Gtf3c1, Brd4, Sf1, Fanca, Capn15,
Limk1, Atg9a, Vps9d1, Dnm1, Tbc1d22b, Setd1a, Habp4, Irak1, Inf2, Tnk2, Tep1, Cbx7, Wbp1l, Ulk3, Foxj2, Bcl9, Rere, Cep250, Cdc42bpg, Prr12, Dqx1, Zmiz1, Gmeb2, Pick1, Scaf1,
Dvl3, Fbxl18, Ern1, Rara, Atg2a, Rreb1, Chpf2, Larp1, Smarcd1, Myo10, Sort1, Fnip2, Sh2b1, Arhgap39, Atxn2, Runx3, Sipa1l3, Mnt, Trim26, Prdm9, Cherp, Bag6, Brf1, Setd1b, Nav1,
Armc5, Csf2ra, Pitpnm1, Ncor2, Safb2, Arhgef1, Ucp2, Tmem201, Fam193b, Abcc10, Lats2, Gnl1, Tob2, Celsr2, Brd1, Lyrm9, Abi3, Fbxl12, Tpcn2, Cnot3, Slc36a1, Fus, Atxn7, Zfhx2, Pip5k1c,
Slc9a5, Unk, Whrn, Midn, Ttbk1, Ncln, Crtc2, Rnf31, Pacs2, Uba7, Spen, Med15, Upf1, Ndor1, Mapk7, Ehmt2, Pkn1, Plekhg5, Adamts10, Lmtk3, Atxn7l2, Nisch, Zbtb34, Slc12a3, Trpm2,
Kcnc3, Mef2d, B4galt5, Adam11, Usp20, Lmf2, Dgki, Cacna1a, Sugp2, Pitpnm2, Slit1, Pigt, Nckap5l, Iqsec2, Gpsm1, Cant1, Rab4b, Cic, Chd7, Spred3, Trak1, Abca2, Vamp2, Mamdc4, Pcnx3,
Adamts14, Pom121, Nbeal2, Dyrk1b, Ccdc9, Nucb1, Usp35, Pbxip1, Zc3h12a, Aoc2, Fbrs, Eif4ebp2, Casc3, Wfs1, Szt2, Dus3l, Dot1l, Gse1, Map2k7, Lrp5, Scaf4, Tcf7l2, Scrib, Crocc, Ubr4,
Ptpn23, Pelp1, Ap5z1, Slc23a1, Ntng2, Fcho1, Pan2, Grk3, Pear1, Slc25a42, Rad54l2, Spaca6, Caskin2, Plekhg3, Atad3a, Cdk16, Pde4a, Adgrl1, Ylpm1, Chst12, Cish, Ints1, Pnpla6, Iqce, Sbno2,
Tecpr1, Prrc2a, Zc3h7b, Trim65, Micall1, Palm, Ltk, Acsf2, Camta2, Kifc2, Srgap2, Mast4, Hdac6, Mgst2, U2af1l4, Clasrp, Rnf111, Sbf1, Trim41, Nudt8, Sfxn5, Sash1, Hmg20b, Zbed3, Zer1,
Mcoln1, Adrm1, Tecpr2, Ttc28, Kdm6b, Arid1a, Prickle3, Man2c1, Cdc42bpb, Fbxl20, Phf12, Sec31b, Zyx, Tmc4, Gabbr1, Prrc2b, Tmem94, Hap1, Dennd6b, Dock6, Gmip, Ulk1, Tulp4, Nlgn2
